GO term: 5'-3' RNA helicase activity
Species: Saccharomyces cerevisiae S288C
Database: Gene Ontology annotations
Description: Unwinding of an RNA helix in the 5' to 3' direction, driven by ATP hydrolysis.
Identifier: GO:0032574
Synonyms: 5' to 3' RNA helicase activity; ATP-dependent 5' to 3' RNA helicase activity; ATP-dependent 5'-3' RNA helicase activity
Parent terms: is a RNA helicase activity
Aspect: molecular function
Evidence codes: IDA direct assay; IEA electronic annotation

Genes annotated directly (2):
- PFK2 (6-phosphofructokinase subunit beta): enables, IDA PMID:41816908
- NAM7 (ATP-dependent RNA helicase NAM7): enables, IEA
